# hypogonadotropic hypogonadism 18 with or without anosmia

Organism: Danio rerio
Source: Alliance of Genome Resources disease annotations
Evidence codes: IEA electronic annotation

A hypogonadotropic hypogonadism that has material basis in heterozygous or homozygous mutation in the IL17RD gene on chromosome 3p14, sometimes in association with mutation in other genes.

Associated genes (1):
- il17rd (interleukin 17 receptor D): implicated via orthology, IEA based on IL17RD (Hsa)

Identifier: DOID:0090076
Synonyms: HH18; IL17RD-RELATED CONDITION
Parent terms: is a autosomal dominant disease; is a autosomal recessive disease; is a hypogonadotropic hypogonadism; is a Olfaction Disorders
